# cardiac cell fate specification

Organism: Danio rerio
Source: ZFIN single-gene phenotypes, by affected structure or process
Aspect: biological process

The process involved in the specification of cardiac cell identity. Once specification has taken place, a cell will be committed to differentiate down a specific pathway if left in its normal environment.

Genes whose perturbation gives this phenotype (2):
- ctr9 (CTR9 component of Paf1/RNA polymerase II complex): (process quality) WT + MO1-ctr9 ZDB-PUB-110316-17
- rtf1 (RTF1 homolog, Paf1/RNA polymerase II complex component): (process quality) WT + MO1-rtf1 ZDB-PUB-110316-17

Further genes annotated to more specific terms (1):
tmem88a

Identifier: GO:0060912
Synonyms: cardiocyte cell fate specification
Parent terms: is a cell fate specification; part of cardiac cell fate commitment
Child terms with annotated genes: cardioblast cell fate specification (1)
